Gene set: mtmr2
Species: Homo sapiens
Database: Harmonizome dataset GeneRIF Biological Term Annotations
Description: myotubularin related protein 2. This gene is a member of the myotubularin family of phosphoinositide lipid phosphatases. The encoded protein possesses phosphatase activity towards phosphatidylinositol-3-phosphate and phosphatidylinositol-3,5-bisphosphate. Mutations in this gene are a cause of Charcot-Marie-Tooth disease type 4B, an autosomal recessive demyelinating neuropathy. Alternatively spliced transcript variants encoding multiple isoforms have been found for this gene. [provided by RefSeq, Aug 2011] (NCBI Entrez Gene Database, 8898)
Set type: biological term
Association: gene-biological term associations from literature-supported statements describing functions of genes
Measurement: association by literature curation

Genes (6):
SBF2, SBF1, RAB7A, PRX, MTMR2, MTM1
